# positive regulation of receptor clustering

Organism: Gallus gallus
Source: Gene Ontology annotations
Aspect: biological process
Evidence codes: IEA electronic annotation

Any process that activates or increases the frequency, rate or extent of receptor clustering.

Genes annotated directly (2):
- CD81 (CD81 molecule): involved in, IEA
- TNFAIP6 (TNF alpha induced protein 6): involved in, IEA

Further genes annotated to more specific terms (5):
- MESDC2 (mesoderm development candidate 2)
- LAMB1 (laminin subunit beta 1)
- LAMA1 (laminin subunit alpha 1)
- LRP4 (LDL receptor related protein 4)
- MUSK (muscle associated receptor tyrosine kinase)

Identifier: GO:1903911
Synonyms: up regulation of receptor clustering; up-regulation of receptor clustering; upregulation of receptor clustering
Parent terms: is a regulation of receptor clustering; is a positive regulation of protein localization to membrane
Regulates: positively regulates receptor clustering
Child terms with annotated genes: positive regulation of skeletal muscle acetylcholine-gated channel clustering (5)
